Oryx dammah: curated Gene Ontology annotations
Source: UniProt-GOA
Evidence codes: ISS sequence or structural similarity

mitochondrial inner membrane (cellular component, GO:0005743)
- MT-CYB (Cytochrome b): located in, ISS
